# PMC10532123__F6

Organism: Homo sapiens
Source: Harmonizome dataset PFOCR Pathway Figure Associations 2024
Set type: pathway
Association: protein-pathway associations extracted from figures in published literature
Measurement: association by literature curation

Myogenetic Oligodeoxynucleotide Induces Myocardial Differentiation of Murine Pluripotent Stem Cells (Pathway Figure Optical Character Recognition, )

Genes (18):
ACTC1, CER1, DKK1, FZD4, GATA4, ISL1, KDR, MESP1, MESP2, MYH6, NANOG, NKX2-5, NUCLEOLIN, PDGFRA, POU5F1, SOX2, TBX5, TNNT2

Study: PMC10532123
Link: https://pfocr.wikipathways.org/figures/PMC10532123__F6.html
